GO term: positive regulation of cyclin-dependent protein serine/threonine kinase activity
Species: Mus musculus
Database: Gene Ontology annotations
Description: Any process that activates or increases the frequency, rate or extent of CDK activity.
Identifier: GO:0045737
Parent terms: is a regulation of cyclin-dependent protein serine/threonine kinase activity; is a positive regulation of cell cycle; is a positive regulation of protein serine/threonine kinase activity; is a positive regulation of cyclin-dependent protein kinase activity
Aspect: biological process
Evidence codes: IDA direct assay; IMP mutant phenotype; ISO sequence orthology; ISS sequence or structural similarity

Genes annotated directly (5):
- Ccny (cyclin Y): involved in, ISS; ISO
- Psmd10 (proteasome (prosome, macropain) 26S subunit, non-ATPase, 10): involved in, ISS; ISO
- Spdya (speedy/RINGO cell cycle regulator family, member A): involved in, IDA PMID:15611625
- Spdye4a (speedy/RINGO cell cycle regulator family, member E4A): involved in, IDA PMID:15611625
- Stil (Scl/Tal1 interrupting locus): acts upstream of or within, IMP PMID:16024801

Genes annotated directly: involved in, ISO (4):
- Cdc6 (cell division cycle 6)
- Cdk5rap1 (CDK5 regulatory subunit associated protein 1)
- Pim1 (Pim1, proto-oncogene, serine/threonine kinase)
- Cdkn1b (cyclin dependent kinase inhibitor 1B)
